Organism: Danio rerio
Source: Alliance of Genome Resources disease annotations
Evidence codes: IEA electronic annotation

Associated genes (1):
- fgfr2 (fibroblast growth factor receptor 2): implicated via orthology, IEA based on FGFR2 (Hsa)

Disease: bent bone dysplasia syndrome 1
A bone remodeling disease characterized by poor mineralization of the calvarium, craniosynostosis, dysmorphic facial features, prenatal teeth, hypoplastic pubis and clavicles, osteopenia, and bent long bones that has material basis in heterozygous mutation in the FGFR2 gene on chromosome 10q26.
Identifier: DOID:0060992
Synonyms: BBDS1; FGFR2-related bent bone dysplasia; perinatal lethal bent bone dysplasia
Parent terms: is a autosomal dominant disease; is a Bent Bone Dysplasia Syndrome
